Organism: Schizosaccharomyces pombe
Source: PomBase single-locus phenotype annotations

Genes whose perturbation gives this phenotype (1):
- pkl1 (kinesin-14 family minus-end directed microtubule motor Pkl1): pkl1delta (deletion, microscopy) PMID:23770679

Phenotype: normal meiotic centromere clustering during meiotic prometaphase I
A cellular process phenotype in which centromere clustering is normal (i.e. indistinguishable from wild type during meiotic prometaphase I.
Identifier: FYPO:0007109
Synonyms: normal centromere clustering during meiotic prometaphase I; normal meiotic centromere clustering during prometaphase I
Parent terms: is a normal meiotic cell cycle process
